TNRC6A (Homo sapiens): relations recorded in MSigDB transcription factor motif sets

TNRC6A has its expression controlled by ALX1; AR; ATP12A; BACH1; BACH2; BPTF; ELK1; ESRRA; ETV7; FOXO1; FOXO3; FOXO4; GABPA; GABPB2; GATA1; GATA4; HOXA5; IRF1; JUN; KAT2B; LEF1; LHX3; MAFG; MAZ; MEIS1.
TNRC6A has its expression controlled by NFE2; NFE2L1; NKX2-1; NR6A1; PAX4; RORA; RXRA; SF1; SRY; STAT3; TRAF4; VSX1.